Organism: Homo sapiens
Source: GenCC gene-disease validity submissions

Genes (5):
- DNAJC21 (DnaJ heat shock protein family (Hsp40) member C21): supportive (autosomal recessive, Orphanet) PMID:28062395
- EFL1 (elongation factor like GTPase 1): supportive (autosomal recessive, Orphanet) PMID:28331068
- EIF6 (eukaryotic translation initiation factor 6): limited (autosomal dominant, Franklin by Genoox) PMID:32657013
- SBDS (SBDS ribosome maturation factor): definitive (autosomal recessive, ClinGen) PMID:12496757 PMID:14749921; supportive (autosomal recessive, Orphanet) PMID:20301722
- SRPRA (SRP receptor subunit alpha): moderate (autosomal dominant, PanelApp Australia) PMID:36223592

Disease: Shwachman-Diamond syndrome
Identifier: MONDO:0009833
